Factor: CENPA (centromere protein A) (part 1 of 4)
Species: Homo sapiens
Database: GTRD 20.06
Method: at least one ChIP-seq meta-cluster of the factor in the promoter, -1000 to +100 bp from the transcription start site

Bound genes (11940):
FAM110A ENSG00000256499 LINC01411 CHORDC1 B3GALT4 ENSG00000254067 ENSG00000255136 ZNF200 B4GALT3 WDR38 SEPTIN7-DT CIPC TRGV4 ENSG00000272172 PREX1 ENSG00000262587 PLD1 PDZD9 H2AC6 PSME3IP1 LRRC23 ST6GALNAC4 NOC4L MARS1 FCGR2A
TRIM5 OR9M1P NDUFA2 FLAD1 AL137856.1 TBL1X ZNF431 BRAT1 HDAC11 SLC7A5P1 MYO3B-AS1 STK38 TRAV8-4 NME6 DNAH3 TUBGCP4 AC023790.2 ENSG00000234784 ENSG00000269460 AL080276.2 ZC2HC1A CALB2 MASP1 ENSG00000265060 PTPN12
AC132872.1 CHID1 SHD UBE2V1P4 CTPS1 MED28 ENSG00000256155 AC091564.2 MIR365A LOC124900402 SNORA48 SPEF2 PELI3 ZNF25-DT RNF19B LOC101927993 KIF2A ALDOA RAB35-AS1 CLCN4 LINC01126 MMRN2 TTC23L AC090826.2 TOX4
B4GALT5 ENSG00000282995 PIAS4 ST18 PPP1R21 ENSG00000256098 LRRC8D FSAF1 LOC124907725 SEC22B GNAT1 HOXC9 AGO3 ENSG00000259641 PDCD11 TIRAP-AS1 LRRC15 RELA WDR5B-DT SMAD7 AC112187.3 ITGB1BP1 AC006238.1 OR4A2P HPCAL1
ITGAE CSHL1 ENSG00000231331 ENC1 GEMIN4 AC005332.1 ENSG00000259784 ZNF92 KCTD6 ENSG00000274688 NME1-NME2 SHQ1 ATF7 SH3TC1 ENSG00000257808 EPN2 CFAP184 LDLRAP1 AC084346.1 TEX41 POLR1HASP NFXL1 CD55 DDX23 NCAPH
AMN1 PHLDA1 COPG1 RNU2-17P NRBP1 RNPC3-DT ENSG00000280177 H4C2 ATP6V1C1 ZNF219 ENSG00000256843 DPF2 NRF1 LINC01619 ENSG00000249333 ENSG00000137843 ENSG00000234695 RAMP2 SCLY OLR1 GPATCH2 NKIRAS2 HADHA AC004702.1 MOCS2
ZNF271P LINC02716 ENSG00000279071 RN7SL815P PHF19 EPS15 ARHGAP26 ENSG00000267693 MCUB MAPK6 CFAP298 RNU6ATAC38P ZNF565 TBC1D2B OPA1 AC005288.1 MYH4 ERMARD AKT2 MIR1250 ZNF780A KIAA2013 PET100 MAPK8IP1 RNVU1-2
ENSG00000280050 TSACC NTRK2 LOC124904642 NPC2 GNPDA2 OR4C6 CLUH UBIAD1 MATCAP1 TP53BP2 AUP1 UGT1A6 CEP85 IKBKB SUCLG1 STIMATE-MUSTN1 ZFYVE21 GTF2IP5 AC079790.1 AP000879.2 KRTAP3-1 IFFO2 ENAH LZTR1
SAFB2 LBHD1 AF124730.1 AMMECR1 ODAD2 AL442067.2 DNM3 COX5B SEPTIN11 PIGO TTLL13 NACA JPT1 ARIH2 CCL25 ENSG00000256627 MRPL51 MIR4669 SEPTIN8 USHBP1 PCDH12 SH2D6 NUP160 AC099314.1 CACNB2
AL355001.2 MCM3AP SPATA41 CACNB3 RNVU1-34 USB1 PAWRP1 CFAP65 RNU4-41P MIR648 AC084082.1 ZNF267 MAP3K11 PCDHGA10 NFKB2 LGR4 PCM1 RASL12 USP45 CYP11A1 MOB4 DUSP7 ELAPOR2 HIPK3 RNMT
CYSTM1 TUBB3 FAM50B ENSG00000258655 AHSA1 LINC02693 MIR7-3 CHEK1 ENSG00000241990 AC034102.4 AC083843.2 NTS GATAD2B PYM1 MPHOSPH10 ENSG00000253817 AL359636.1 ENSG00000260282 RNU2-2 USP34 PPP1R2 SNUPN BBOF1 MAPK14 ERMP1
NR2C1 ETV6 AC001226.1 DGKZ HEXIM1 THUMPD3-AS1 CIP2A CDC25B CD8A ZBTB20 FGD2 AL133396.2 METRNL HELZ ENSG00000280367 LOC107984643 ARID4A ENSG00000156273 FXR2 UTP25 AC034198.2 RUSC2 MAN1A2 ENSG00000282842 OGT
ENSG00000261886 ZNF609 RPL7AP74 ENSG00000262660 MIIP ADGRL1-AS1 AC011498.1 GSS POLDIP3 QRICH1 AK6 BTBD7 PICALM RPS2P46 GORASP2 SIRLNT NDFIP1 PARP14 ENSG00000238221 NCOA2 GPR37 FOXJ1 ATP13A2 PAPLN TOP2A
TUT4 SEC14L1 TRD-AS1 ENSG00000259242 PAXBP1-AS1 PDIA5 CIT NUBPL RPL13A UFM1 ARAP1-AS2 FGL1 AC243965.2 RASAL2 MIR550B1 CAB39 ARMH3 AC008507.2 TSPAN10 HES4 PSME3 LRRC24 EIF4E3 AAR2 ABCA5
DNAJB1 NIBAN3 FTO AC040170.1 ENSG00000279450 RPS15A ENSG00000278987 PRPF19 PTDSS1 RXFP4 GLI2 AL354824.1 MAP1S POFUT3 AAMDC AC091173.1 ATP2A3 ZNF398 SOCS7 TP53INP2 LINC02068 NFILZ DNAJA1 L3HYPDH LOC101927164
TEX15 LINC01513 C8orf82 ENSG00000256672 SNORD4B BMP2 TRAK1 POGLUT1 ENSG00000232202 ANKRD17 UXS1 MAK16 TSPYL2 BCL2L11 TUSC1 AL589765.2 ENSG00000223633 RNU6-144P ULBP3 GON4L CDK10 HSPA5 NOL8 ARL8B ETHE1
SPEF1 LPXN MYH9-DT DNAJA2 CLK2 RAD50 CRTC1 SLC12A1 MEST FGFR1OP2 AC004803.1 AC011005.4 RNPC3 ENSG00000228169 VXN PFN2 BMS1P10 SRR OR9G1 SAP130 DNM1 Z95114.4 ENSG00000205596 SH2D5 ARHGEF18
RNU2-63P DYNLRB2 AGRN RCC1 MAP3K5 LINC02032 BTN3A1 GHDC GLYR1 JTB GZF1 TTLL3 AC105137.2 FASTKD1 TMX2 NFRKB KMT2E CENPL USP38 S100A6 CPNE8 NGEF PCGEM1 CNIH2 TIMM50
SCO1 AKTIP HNRNPUL1 PWWP3A SNU13 TUBB2A HSPA6 UTP6 ENSG00000228953 FKBP1A ATP8A1 BRI3 ENSG00000253330 AL132801.1 CBX6 ENSG00000269533 GNAL HEY2-AS1 MCTS2 ENSG00000270961 ZNF652 AC015912.1 POFUT2 COMMD3-BMI1 CASC3
DHCR7 ZNF808 SPOCK1 ZCCHC7 FKTN IER2 H4C3 ENSG00000262147 WDR36 CDRT8 KLF11 SPAG4 MPHOSPH8 MTURN MAN2C1 PFKFB4 SNRNP25 SIX4 OR5AQ1P PLTP PTGER4 QTRT1 EPS15L1 MYO5C ASF1B
DNAJC5 GRIK1-AS3 NEAT1 FBXL17 PALS2 SDF2 CCDC171 SLC35F5 RALB LINC02412 LOC100421751 TRAV40 SNF8 ARID1B ENSG00000280032 PADI4 NEMF ALDH16A1 HTR1D HP1BP3 ANK1 MIR5696 SAMD10 MVB12B RCBTB2
ENSG00000218617 ENSG00000216687 TMEM208 PCLO TIMM22 ENSG00000258179 ENSG00000234494 FPGT-TNNI3K INTS7 CDK5 DCAKD SPMIP11 SDHAP3 MIR5708 MAP3K7CL MIR4519 MAN2B2 KGD4 HSD17B6 EHF RN7SL738P RNY1P1 SHBG PPCDC RNU5E-6P
AL161640.1 HOXC13 EIF2B5 KLHL5 AL137002.1 CENPP ZNF260 ENSG00000258711 YIF1A ENSG00000232065 SLC25A17 ENSG00000279753 NINL MMP24OS S100A16 KHDRBS1 CDRT15P3 HCG9 STARD7 LOC124901508 Z99774.1 AC093152.1 DNAJC25 LRRC1-DT PTCD1
PDCL IL13RA1 PDE2A ENSG00000255819 LINC02815 SPATA13 GCNT3 NUDT22 DMAC2L SEC62 ENSG00000255146 NSA2 RNF123 GAS2L3 ZSCAN31 TACR3-AS1 KMT2B ENSG00000280326 CFL1 ANKRD17-DT NR2C2 UQCR10 MAP6D1 SND1 NUP62
STX5-DT LOC105370792 MSN ZBTB7A C4orf51 DISC1 SPHK1 BSCL2 ZNF675 SCAP CCAR2 RHOJ UNC13A ZKSCAN5 LAMA3 C3orf52 TRAV5 FAM86EP GLMN MIR5087 ZNF672 ISG15 GLI1 PLEKHA7 IRF1
FBXO42 GFPT2 PRDX4 AC126763.1 AL121999.1 IL20RB ARHGAP4 RRS1 ENSG00000237379 CD99 ANKAR FAM91A1 ACTR10 KRABD4 SGPL1 EXOC6 TDP2 PNPLA8 RASGRP2 KLHL4 AL391095.3 USP40 S100A13 SLC12A9 ZNF613
ENSG00000267282 SCRIB CD81 H2AX PCBP3 ORAI1 LCA5 TLCD3A SDHAP2 GET1 FKBP14 PTGFRN C2orf68 NMNAT1 ENSG00000258915 NUDT3 ENSG00000261227 WDR19 CCPG1 MARCHF3 SRGAP2 RN7SKP114 RSRC2 MS4A7 ENSG00000272282
KRT8P17 NLK LOC124901507 AC026780.2 PTK2B CTDSPL ALAD PCK1 BORCS5 FBXO8 ST7-OT4 IGHV1-24 ZNFX1 EIF3B AL360268.2 CDC27 GPHRA TSN SLC39A3 SBF2-AS1 FTSJ1 DICER1-AS1 CRK ANKRD16 TRMT61A
ENSG00000273249 APOBEC3C LARP1 GPER1 MYOT SMAGP PTPRVP PGBD1 KAZALD1-DT ENSG00000215146 PARAIL CCL2 PPP2R1A ENSG00000269921 C3AR1 MIR6128 RNA5SP282 ABCA11P ENSG00000254722 CCSER2 CKLF CSGALNACT1 ENSG00000263370 CES3 RPS9
LRFN4 SRSF4 KDM5A MYPN ZBTB8A BBC3 TSR3 ADCY3 AC125494.1 LINC00680 ENSG00000263873 AL023881.1 AC104662.2 EID2 AC091885.2 NELFB MYDGF CPA4 ENSG00000270280 ENSG00000279329 AC108134.2 SMCO2 UBE2L6 CACUL1 LINC00853
LGALS1 ECHS1 NAT9 ANAPC16 ENSG00000230309 SUGP1 BET1 ENSG00000260565 STIM1 TWF2 NFATC2IP-AS1 SPIN3 ZNF33A LACTB RIOK3 SGMS1 PCBP1 MEOX1 KRTCAP2 ERCC5 AP003064.1 LINC02609 DIRC3 TMEM63A ENSG00000256007
OSER1 RFTN1 RPS4XP16 CCDC24 ZSWIM8 EIF4A1 TMEM167B TMEM183A ENSG00000266906 PASK LINC01111 GPSM3 PHYH RNF207 PPP1R3E TMOD1 ENSG00000281311 KCNN3 ZNF254 TOMM6 TNFAIP3 PALM3 TAF13 TTC24 LPP
PRRX1 ENSG00000258384 NECAB2 AL110115.1 PAICS DNAAF9 AC011773.1 AL731577.1 AC009093.6 DPYSL2 ADIPOR2 IBTK ATP6V0E2 CCDC66 EBAG9 DLX1 MIR4458HG COL6A1 LINC01989 ANKRD18B ENSG00000235571 MDP1 MAF1 PEF1 CEP192
RNU5A-7P OPRL1 REEP4 DTNB PXYLP1 LOC613206 DNAAF4-CCPG1 AC025576.2 TTC39A FLOT1 ERP44 ENSG00000259990 ENSG00000256514 KDELR2 AC026726.1 LINC00460 GSPT1 ENSG00000224727 MACF1 CHMP4C LINC00471 PMS2P3 ADTRP NDUFAF7 TNNC2
GPR155 AL359182.1 KLF15 ARID1A KCNIP2-AS1 NYAP1 GAS2L1 ITGB3 LINC02166 MCL1 AL590714.1 VIP AC020659.2 ENSG00000259752 HMBS ZNF440 ENSG00000258881 CAD KANSL1L CNOT6 DERL1 ENSG00000221990 DAPK2 IGHV1OR21-1 ZNF451
AP5Z1 TMEM191A RNA5SP382 RPS17 SPRED2 PARP16 DUS3L AC022146.2 GHRHR GSK3B-DT TENT5C NUP43 LOC124900267 RNF213 MRPL55 WBP1 SSH3 ENSG00000228340 DNAAF4 SNHG10 AL109945.1 SUMF2 FBXO15 FAM151B ELP6
MRFAP1L1 TLDC2 UQCC6 ZFAND2A-DT REV3L LZTS2 PABPN1 MPDZ RAB11A HSPA1B ENSG00000205622 PACS1 ZNF654 AC007834.1 LRRIQ3 ENSG00000272277 KBTBD6-DT CBL RAB5C ESD BAG3 BAZ2B TULP3 LONP1 TFG
LY6D ANLN CLCN7 PLSCR3 GADL1 ENSG00000271402 LINC00845 CYP3A43 NOM1 EPB41L1 CXADR TSPAN13 EXT1 PHOSPHO1 TGFBR3 MAFF TTC9C LGALSL ENSG00000253535 TYW2 PIGBOS1 CENPF AC008121.2 MOCS2-DT FOXC1
AC004231.3 ENSG00000224436 GDF5 MTFR1 DRC11L STX6 INTS13 SKIL DDB2 CFAP69P1 ENSG00000223478 SRGAP3 TRIM15 RRAS2 DBNDD1 NKPD1 UBP1 PSMD4 C5orf34 RTL9 ERI1 TIMELESS KANK3 NIPAL1 TEDC2
ENSG00000279799 RHOD NAA25 GPN1 TAF9 ZMAT5 ELP3 RN7SL382P KIAA0930 TRIM44 WNT11 MIR574 ENSG00000276302 LEPR IMMP1L TAS2R19 ILF3 EXTL3 SMC4 IDH3A ENSG00000167459 PPM1G BRMS1L UBE2T LOC107986277
STOX2 NOX5 ZNF56P H4C5 ENSG00000224761 BUD23 BCL2L14 ENSG00000224195 VPS28 ATP6V0D1-DT SLC25A24 SPNS1 CKS1B LINC02982 KCNAB2 SIN3B ITGA5 AC243967.3 YPEL3-DT ATP6V1G1 RPS19BP1 HADHB DIPK2A FBXL20 NOS1AP
NAB2 PRKCZ ENSG00000263709 AL353708.1 AKAP1 APEH ENSG00000275163 CYB561A3 FDXR ENSG00000234896 RBM8A SEC14L5 ENSG00000278863 SMG1 HIP1R EIF2S1 NOPCHAP1 GRK6 TBPL1 AKAP14 ALDH1A2 P3H2 CTSB NHERF1 RARG
ENSG00000223721 SERPINE2 ENSG00000273062 UNK DDX17 AC022098.4 AC078850.2 USP54 DDX59-AS1 TRAFD1 YTHDF2 TRIM34 ANKRD2 TRGV5P AL139383.1 NISCH PILRA SNX29 ZNF696 YPEL3 SLC10A6 ZNF850 ACTR3 RFXAP GUCA2A
LIFR DVL2 MSLN LOC105375814 RPSAP65 AC023137.1 LOC105379109 PPIL1 GIPC1 FMNL2 WDR11-DT SMARCA4 HDHD3 C4orf33 PUM2 ENSG00000259060 TTL TEDC2-AS1 LARGE1 SNRPA1 SCNN1D ENSG00000264057 PPARD CSTF1 HECTD1
NADK2 AKAP3 SNORC ENSG00000259088 BCL2L2-PABPN1 ERGIC1 OR5J7P ABCA8 DCK HNRNPMP2 EGLN3 KLRC2 MIR567 HMGB3P31 TOE1 GNAS EEF1A1P25 TUBD1 ANTKMT SCYL2 METTL22 CRELD1 TSNARE1 PEX5 XPR1
CHD2 ENSG00000235084 RPS15 DDHD2 ITFG2-AS1 ELANE AGPAT2 ENSG00000279663 ANXA7 LINC02831 CDKN1A ATP5MJ LINC01363 DNAJC27-AS1 SLC25A16 ENSG00000279368 TMOD3 DAD1 DUX4L37 AC002470.1 RALGPS1 TSHR WWC2-AS2 ALDH3A1 ATP5MK
IFIT2 ENSG00000257135 ENSG00000226445 PIP4K2A PPP1R7 SEMA3A AMH EMC8 ABCC10 SLC1A5 AL049840.4 DHCR7-DT KLHDC4 ITGB4 CSNK1G1 MT-TQ PITPNM2 AC020978.4 ACTR5 ENSG00000279983 RPRD2 FBXW9 MIR7160 DYNC1H1 AC016257.1
GLYATL1-AS1 LETMD1 ZBTB47 HYCC1 RGMB MR1 CCDC88B GPBP1 ENSG00000239828 FASTK ZNF555 TOR1AIP2 TOLLIP-DT EIF4H COL6A4P1 YAF2 LOC730338 TMEM18-DT RGS12 NPAS1 C1orf198 SP4 SGK3 TMEM39A XRRA1
VPS13B-DT ENSG00000247844 LOC105378305 SEPHS2 TMEM258 VTA1 FOSL1 PPIL2 SSBP4 MIR3199-1 FDXACB1 ACD SRSF10 RSPO1 MIR762HG ENSG00000239552 ANKRD22 UCHL3 SFT2D3 SFRP4 EXOSC10 Z93241.1 SLC37A3 HMGB3P22 ZNF699
CDYL-AS1 ZFAND2B MRPL27 ENSG00000256073 MYO19 UBC TMSB4X ENSG00000259775 RNU6-709P BMP5 GSE1 EIF4E2 CDYL PLEKHO1 NAV2-AS4 AVPI1 SRSF1 THSD4 ENSG00000169093 AC005786.2 TP53 RALBP1 TPI1P2 P4HA2 ENSG00000255339
VASN NFIL3 LINC03050 NCBP2 RALGAPA2 MORN3 IL1RAP METTL3 SNORD48 PABIR2 FZD7 CHURC1 LPCAT3 ZBTB33 CDK6-AS1 PLCD4 ALG14 ARHGAP11B-DT VPS33A AASDH ENSG00000259821 ENSG00000279086 C19orf44 SEPTIN12 DPH6-DT
ASPH LOC100507250 RBM12B TBCB ANKRD27 CDON MIPOL1 LONRF1 IL1R1 SAYSD1 ARL14EP LRRC37A3 LTK TRAV10 ENSG00000217801 KCNG3 PSMG3 ENSG00000253390 AC006116.6 PRDM10 CLEC1B ENSG00000254893 MRPL12 CAPZB ENSG00000204528
NFE2L2 ZNF514 KRT40 ELK4 ENSG00000283189 HIPK1 ENSG00000275294 ADAMTSL4 SEZ6 ENSG00000250770 ULK4 LOC101929566 CNNM4 ERBIN C21orf58 ENSG00000249740 ZNF736 ACSL3 CCAR1 USP19 PPP2R5B KCTD20 HSH2D ENSG00000226193 PHF20L1
ENSG00000256861 ENSG00000256100 AKAP9 ENSG00000244550 SPAG7 OST4 FBXL2 GNE ENSG00000273015 NTPCR AARS1 TSEN54 SLC11A2 DNM1L CLCA2 EI24 SAXO1 SOX6 TIMM10 ENSG00000261522 AC008115.4 DYNC1LI2 AC008080.3 ENSG00000270332 SYNM
EDF1 HILPDA PCBP1-AS1 GFUS TIMMDC1 SPRY2 ENSG00000203709 SLCO2B1 ENSG00000268400 RIC8B HAS2 HNF4A-AS1 HSD17B10 TMEM11 AP3B1 SMPD4BP RAET1K FHIP1A-DT SNORA30B ENSG00000276100 MYNN CAMSAP1 TNRC6B PALM LOC105369736
THAP9-AS1 ODC1 CASP3 GEMIN7 ARNT2 ENSG00000233098 PER3 SVOPL ENSG00000232546 GPRASP3 SNX29P2 ZFP36L1 TERF2 TMEM154 CAPG RPUSD2 MDH1B CHMP1A RALGDS SMIM29 C6orf47 USP47 BAZ1B TOB2 BTK
ANKS3 RO60 BLOC1S5-TXNDC5 IMP3 ENSG00000266904 TOLLIP ST8SIA1 SNX24 AL031768.1 USP10 ENSG00000257622 ENSG00000259315 AC099499.1 BTG2-DT MTRR GAPDH ENSG00000004866 SIRT4 ARFRP1 MSH6 ENSG00000272980 ENSG00000259059 ALDOC GDPGP1 HSPB6
MARK2P5 AC100835.1 NPW NCOA7 MATCAP2 VPS26C MRPS23 RAB3IP AUTS2 ZFYVE26 MFSD11 ENSG00000272146 INKA2 TROAP XNDC1N PRKCH ENSG00000261782 MIR1538 PIK3R2 CEP89 KRT42P ENSG00000254929 RGS4 ENSG00000238045 EFTUD2
DMXL1 SACM1L TFDP1 CREB3 MT-CO1 AC005225.1 AL137802.2 ENSG00000274922 KANK2 LRRC45 PARP6 CDH1 TRIM69 LINC01607 ENSG00000228242 ENSG00000259842 ENSG00000236269 SGK1 OSBPL7 TRAK2 LZTFL1 DYNC2I1 TIGAR AC005256.1 ACKR2
LINC02958 NCKAP1 SUMO2 STARD13 NUP155 ASNS GAPVD1 NDUFB4 PDCL3 GLG1 ADGRF3 CSRP2 DCAF11 ANG VDAC1 BEND6 SPATA1 GAS5 NT5DC2 SYP-AS1 AL162582.1 TNFRSF19 MIR1183 CDK5RAP2 AC013762.1
ENSG00000225806 MAN2A2 AC046130.1 ALYREF CHCHD7 PLEKHA5 AL354892.1 PLPP5 ZNF22-AS1 TMEM230 AMBRA1 SHMT2 STMP1 ENSG00000272888 PSKH2 TDRKH F7 AC002310.4 ENSG00000270673 AQP11 ZNF133 ENSG00000260778 DECR2 CCDC181 LRRN3
IPCEF1 NBPF11 ITLN2 RPL18P4 ZNF395 HACD2 VMA22 MSRB1 ENSG00000275585 AL121906.1 ILF2 EHD1 DCTN6 ENSG00000223813 ERMAP RBAKDN EMC6 RNU5D-1 PPIL3 MMACHC LINC02217 LOC124905134 JRK MBTD1 AC072039.2
RBM14-RBM4 TECR AC004156.1 ENSG00000227120 DISP1 MED25 MEIOB SPATA20 YARS2 SH3GLB1 ZNF490 FEM1B CEP250 PKP2 ACRBP HIBADH SHC1 NINJ2 EIF3M ENSG00000273297 RGS20 POR CDIPT DRAM2 PM20D2
TSEN2 RBP2 ENSG00000268133 MYO1G TRAPPC10 PRPSAP1 TMEM134 BIRC3 NUP153 ENSG00000236352 ENSG00000225638 RACK1 MIR4799 ZNF655 SPCS2 ENSG00000224312 TPI1 R3HDM2-DT BIRC6 XAB2 TRIM35 ZNF425 HEATR3 CPEB1-AS1 DEPDC1
IL5 SH3BP5L TBCCD1 PLCL1 CCDC51 MPC1 CSPP1 LOC124900300 SLC6A6 LOC105372424 SRSF7 ZNF232-AS1 TRIM2 MTF1 MAN1B1 RAB18 CSGALNACT2-DT LMBRD2 CYREN DPY19L4 MTCP1 SUGCT-AS1 PAFAH1B3 AC008738.1 ENSG00000274259
TMEM63C NUPR1 COL25A1 DTD2 LRP1B SOWAHC ITPKB LOC107985433 ENSG00000198857 SPTBN5 KLHL18 EPC1 PSCA ADHFE1 HMOX1 RTRAF PDHA1 SGK2 PYCARD GPR35 LRP2BP TRAF7 NDUFS7 PDE2A-AS1 CC2D2B
TFB1M RPS2P37 FAM171A2 CFAP43 AC242426.3 ASXL2 ENSG00000233720 H3P32 UBA52 GUSBP1 SCAF4 ENSG00000111780 LCN15 AL451069.2 OVOS2P RPN2 PPP6C SLC25A26 HOXB6 SLC17A8 ATN1 AP1S1 POLD3 TNK1 CLCNKB
ENSG00000271361 PPIA USP32 USP9X TIGD3 WWC3 SCNN1A ACSM3 UMAD1 ZNF638 ENSG00000231547 ZNF589 PLEKHJ1 TNRC18 TFCP2 ZNF664 HSP90AB1 GLMP LRP10 ZNF517 PCBP4 ELOA2 ENSG00000256448 BRWD1 ENSG00000223586
CRTC3 LINC00273 NAE1 CPD LACTB2-AS1 PRPSAP2 MANF INTS3 SYNJ1 AC005785.1 EDA IRAK4 CLASP1 LOC100419318 ZER1 LOC107985535 ENSG00000231770 ZNF420 ENSG00000260927 RN7SL784P EFNA5 RADIL HEATR5B PSMD3 COA8
SEC61A2 PDCD2 BDH1 AFG2B PELP1-DT INTS1 PPM1A TIMM17A PIM1 METTL26 ENSG00000231707 RNU5E-4P ENSG00000260352 TOB1-AS1 LSM7 RAI1 LOC105370787 SENP1 C1orf220 OTULIN-DT ANKRD9 ENSG00000273872 TIPRL MAB21L3 CREBRF
EXOSC6 HIVEP1 RNVU1-21 PTPA SBK1 UNC93B1 ENSG00000231454 OLA1P2 HCP5B WASHC4 MAU2 RAD51C GHR LINC02608 HDHD2 NPEPPS LINC03034 LOXL1-AS1 DVL1 PHF21B ENSG00000100101 MIR5700 PCSK7 PMEPA1 RB1-DT
CENPN RPS12 TNC AMPD3 CSRNP2 ENSG00000183674 SH3BP1 RPL34P31 HYCC2 AC009309.1 LHX8 ZNRF2 POM121 TXK RPL7P52 ZNF713 AP001062.2 AC018521.3 LINC01708 MTM1 ZNF384 DCAF5 ACVR2B-AS1 AC062015.1 SCAI
IGF1R AC005381.1 ENSG00000237193 HMGB1P35 CAPZA2 RNF215 WDR5B SAXO5 PRMT5-DT TLL2 DUSP1 AC010445.1 UBFD1 YY1 AP002358.1 FMO5 RPS16P8 LOC100421386 GRIN3B AC011601.1 ENSG00000272865 ALX4 GGA3 ZNF527 SNORD101
AC087623.2 RNF145 ENSG00000259753 ITM2C AHCYL2 LOXL1 RBBP4P4 MTCL1 CHSY1 LIPA KIFAP3 PLAAT4 COQ10A TMEM42 ENSG00000279610 STARD4 PLCB2 ENSG00000244265 LINC02541 SPTLC1 DNPEP-AS1 SLC1A3 TRAJ7 BHLHE41 LOC124902752
SBNO1-AS1 ENSG00000258924 ENSG00000254554 DCP2 WIZ RPL23AP66 MAP4K5 EXOC8 COL6A5 CWC22 ACAA2 SYCE2 ENSG00000279036 DNAJB5 IL6R AC012640.1 TMEM198B SLC39A14 DCDC2B DAAM1 RASSF8-AS1 TUBGCP3 ENSG00000260233 EVI5L KRT18P65
TPT1 UNKL-AS1 VTRNA1-2 ST13 ENSG00000279283 DNAAF10 CARHSP1-DT COASY TRAC KAT6A SSTR5 TMEM116 HOTAIR SLC19A3 MT-TI ZMIZ2 PLOD3 SERHL AKIRIN2 ZMPSTE24 TAS1R3 ENSG00000268643 ENSG00000272752 TMPRSS3 PBX1
SP7 GLUD1P3 ABCF2 AC026202.2 AC127522.1 WDR53 AC121338.2 ATXN7L2 BAIAP2-DT LINC02733 VASH2 ENSG00000256045 ENSG00000239569 TM4SF1-AS1 AJ003147.2 ENSG00000227790 ANK3 LOC124900193 NRDE2 AC092590.1 CREB1 NUP50-DT OSBPL8 SNRPB RHBDF2
COMMD6 PTPRG ENSG00000255073 TJP3 CNNM2 TARID C2orf92 GRAMD1C AL353651.1 MYO1D SEMA4B FBF1 LOC124904411 C1QTNF3-AMACR PMPCB ENSG00000219163 ZNF414 SNTA1 RHBDD3 PTPRH LOC105370791 HIPK1-AS1 RNASE11 TRIM33 TOR1B
NDE1 AC004771.4 AC078962.3 ENSG00000233487 SUV39H1 REEP5 VARS2 MRPL54 RPS29 AC027307.1 ENSG00000237892 ENSG00000267264 LINC03007 SORBS1 OR4A11P STX5 GINS4 IER5 STRN ADAT2 CAMKK2 CD63-AS1 CRB1 TNKS2 SCLT1
PLA2G4D STAG3L3 CLDND1 RPS7 FBXL19 AC092119.2 PSMD11 AREL1 LINC02363 GAS6 SNORA14B TOM1L2 ENSG00000224086 AC021713.1 RAET1G CALCRL NUDT9 LRRC37B SMPDL3B NFYA ENSG00000203855 CSNK1G3 ENSG00000249069 KRABD5 MAK
ENSG00000270401 EGLN1 RSL24D1 ADSS1 AC010768.2 LOC124904631 LOC100533729 REV1 ANAPC5 VGLL4 TRIM65 SLX9 ENSG00000228167 CAND1 PDPK1 SAFB JMJD4 PAGR1 FAAP24 CFAP126 INTS6-AS1 RTEL1-TNFRSF6B MXI1 MIER2 HIST1H3B
NRTN ENSG00000237601 PAXBP1 TMEM41B CRYBG1 WARS2 XRCC2 TSLIG3C AC087749.2 AC123595.2 ATPSCKMT KLHL26 FAM86FP ENSG00000257649 EGR1 MICALL1 DENND5B MFGE8 NDUFV2-AS1 ZNRF3 ELAPOR1 LOC124900175 PPP2R5C RN7SKP11 NICN1
CHILL1 ENSG00000272741 LINC03018 CCT8 GPAM EVI5 AL162231.2 DYNLT1 CAMTA2 KIAA2012 FBXL15 NIPA1 CMTM4 NAA50 THAP11 SLC7A6OS PRIMPOL ENSG00000272894 IL6R-AS1 CAVIN2 RYR3 NCBP2AS2 DZIP1 CYLD-AS1 CKAP2
ENSG00000255966 UBE2G1 PDGFRB EEF2 AC023302.1 FADS3 CSKMT CROCCP2 RBMS1 NTAN1 TMTC2 XPOT ENSG00000259843 RNU6-681P BAG5 ENSG00000283367 CASP9 C4BPB BZW1 AP1M2 HSCB CSTF3 LINC03009 RSL1D1 PPAN-P2RY11
LUARIS NOP56 CUZD1 LYPLA1 SLC16A6 RPL3 USPL1 MGST1 GTF2H1 CD59 ZBTB35 FDX2 UGGT1 AVL9 TMEM94 ARSK ENSG00000270896 AC024575.1 IFT20 SLC60A1 RABGAP1 YWHAE SPAG17 ENSG00000232457 HMGA1
GTF2H3 SNORA75 TBC1D4 FRG2KP GABPB1 RELT FAAP100 ENSG00000279183 PTRH2 OR5AL2P AP1B1 AC004917.1 RN7SL635P ENSG00000167807 PHF23 VEGFA TMA16 ENSG00000224602 AC106874.1 RGS5 PSMD2 SPECC1 ST6GALNAC1 CEMP1 COA1
ENSG00000228144 FCHO1 PTMA AC015802.5 RACGAP1 CCDC91 TEX14 ENSG00000270316 PAX8-AS1 ENSG00000264289 AZGP1P2 ENSG00000263020 TNFRSF1A RPL7P60 ENSG00000188850 MTUS1 KDM6A IQSEC2 CNTROB GNL2 AL353708.3 RAB4A-AS1 WDR35 RNU6-323P WDR20
ZBTB7B ATP1B1 ENSG00000230021 BUB1B IQGAP1 NUSAP1 STAT1 TXNDC9 RBM48 PROM2 SNRPA1-DT LOC101929270 DLEU2 VEGFB SNHG20 SCIRT RNU6-178P RANBP2 C3 GOLGA5 ENSG00000253660 AL732292.2 PAIP2 LDAF1 AL049794.2
NTHL1 DHPS SPATA12 BX470209.2 ULK1 IDH2 INCA1 INTS2 NR1D2 NR4A1AS AKR1C3 C4orf46 AC018692.1 AL136115.1 NPIPB2 VAV1 DTX4 KLHDC1 TMA7 CLCN6 CCT6P1 UBTF TTLL5 XIAP FEN1
TRAV34 MIR4536-2 LOC124901990 TTC23 H2BC21 Y_RNA TPTE MYL12B FH ENSG00000280530 ENSG00000233643 SLC2A3 WFDC3 AC092687.2 ENSG00000241907 LYSET APH1A ENSG00000253549 PSMD1 RYR2 C17orf67 VPS72 HBA1 CHST7 CNPY2
UPF3A HSF1 CD101-AS1 ENSG00000269590 ATP5PD RDH10-AS1 AP000944.1 ENSG00000275674 SNN ENSG00000259179 MORC2 ENSG00000267750 PSD3 AL358790.1 CNGA4 CNOT4 NDST1 PATL2 PRR4 LRRFIP2 CDKN2D SCPPPQ1 CHAC1 ENSG00000280180 CISH
ENSG00000230641 COQ5 DBF4 ENSG00000280351 PEDS1 MEIS2 GAB1 FKBP8 IL17RA FRG1 CUL7 OR1X5P NDUFB10 PHAX EMILIN2 ENSG00000242507 NUDT12 MAPKBP1 NCKAP5L ACTMAP AHRR DEPDC1B CARD8 ZNF436 CLIC1
CREBZF ITGA3 ENSG00000253695 CASP10 AP1S2 ENSG00000280440 PSMB7 MISO1 Z93930.2 ENSG00000213148 B9D2 DLC1 AMER1 ENSG00000196826 DOCK8 GTPBP1 P2RX3 HACD3 ENSG00000258691 SDCBP WBP2 DENND6A-DT PSEN1 ENSG00000255958 NSRP1
CEP83-DT AC010325.2 UBE2V2 RUMY1 ENSG00000230570 LINC02985 DOK5 SHKBP1 AD000671.3 UCK2 IKBKB-DT RGS22 EMC9 PLA2G4E-AS1 ENSG00000226804 ENSG00000215512 ENSG00000215447 BX323046.1 AC009511.2 BMP1 PLPBP SLC38A9 AL160286.2 VPS52 STK4-DT
POLR1H MRPL21 WDR35-DT COL9A3 RNU1-5P NR3C1P1 SLC4A5 RNF14 AC122719.2 NSD1 RTN4R KDM4D UBE2C DNAI7 FBXW5 ENSG00000279901 WDR13 CLPTM1L BSG RAB5A C11orf91 PPP1R37 SCYL1 SLC25A5-AS1 ENSG00000226419
GFI1B OIP5-AS1 CREG1 ENSG00000235522 AL359258.2 FMO4 SOX2-OT RN7SKP175 SAP30L-AS1 SLC39A13 SIRT6 AC004471.1 MYO1E ARHGEF26 INTS11 SMTN PRAME ENSG00000277129 SOX12 PPARA ABI2 ACTC1 DDOST ABCA17P ENSG00000255139
IGLV1-36 BCKDHA PRAG1 PRRT2 COA3 LINC02739 MED11 ENSG00000261427 TOP1 ZNF121 ENSG00000254780 ARAP1 ENSG00000241146 TMEM135 ENY2 ENSG00000260518 ENSG00000265453 SRSF2 MARCHF8 RAB30 ETS1 ENSG00000267552 GCLM ENSG00000270069 MRPL24
DYRK1A ENSG00000273025 ZNF226 NFKBIL1 LINC01392 ENSG00000260874 CEP68 CEBPB ZNF483 ARAF TEX2 RBBP5 TTC33 CALM1 BRAP ENSG00000254762 LRRC37A6P ENSG00000277460 AP000769.2 OARD1 QPCTL TMEM51 ROR2 C12orf76 HMCN1
UQCRC2 ASCC2 CCDC125 ENSG00000267332 ING5 USP39 TTLL8 CAPNS1 WFS1 EIF4E ERP29 VPS26A LOC105374308 TRIM29 TIMM17B ENSG00000205534 AF127577.2 KPNB1-DT IGKV2D-40 PI4KB IFT38 SLX4 ENSG00000274500 STON2 MIF4GD-DT
RPL7P29 LIPH CRISPLD1 DHTKD1 TRAPPC1 MINDY2 LINC00635 AC099524.1 AC008875.1 ENSG00000260608 KATNA1 MCRIP2 IVD EHBP1 TRABD2B STAM2 ATP5F1B GPR85 LIMK2 GPS1 RPL23A ASNSD1 IKBKG NDC1 HERPUD1
MIR3621 RCE1 KIF23-AS1 ENSG00000267174 DBNL HSD52 RAF1 SLC39A8 ATXN2 GFM2 FAM131A ETFDH ENSG00000233974 IL17RC ENSG00000261420 ATP2C1 KAZALD1 RPL35AP17 LINC02920 AOPEP PGAP1 TXNL4B TATDN2 SEC24C VWA8
TACC1 CCDC192 SLC25A1 FHOD1 UNC79 DCST2 RAB2A CPED1 ENSG00000204709 STXBP2 DNAH12 KREMEN1 TANGO2 HEXA-AS1 KRT19P2 AC110769.2 LINC00670 CLCC1 ENSG00000278400 MRPL38 KIF2C ZDHHC12 FSD1L BARD1 OLFM1
KDM3A SEC23B ADGRF4 FANCB KIF3C IMMT NDUFS8 C14orf93 LIMD1 LTC4S MIR153-1 RNF217 GCH1 AKAP10 MRPS30 GSTO3P ST3GAL2 MACROD2-IT1 AL136982.7 ENSG00000230310 PIKFYVE PSMF1 MT-ND5 MAPKAPK3 RAB10
NEDD9 LINC00620 SRSF11 DLG2 FIBCD1 F3 PLK1 DNAJC19 PRKAB2 ENSG00000274760 WTAP COX18 ENSG00000276388 MT-TE ENSG00000253133 ENSG00000270876 SERPING1 LHX3 EIF2B4 KLHL21 SNRPD2 NAA35 TRIM59 NFYC MCM5
UBR1 PELP1 C12orf75 MAZ JMJD7-PLA2G4B ENSG00000283234 ENSG00000256632 RN7SL408P FNTB DNAAF11 FAM178B DAP RMRP ENSG00000274748 ANKZF1 DUSP3 AC012409.4 PPIC DLST ATP11C MIR4479 ENSG00000279362 MEMO1 PPDPFL YTHDF3
MRPL3 PPM1K-DT DEK DDX55 DAP3 NCOA3 PODXL2 AKAP17A ERLIN1 ENSG00000258186 ZFPM1 RFPL2 LTO1 KLHL24 CCDC47 POU2F1 VN1R25P ANKMY2 SERTAD3 UMODL1-AS1 H2AZ2 POLM RECQL5 COLGALT1 IRAG1-AS1
PFDN2 CLIP1 SMIM2-AS1 RPS18P10 RPS10-NUDT3 POLR3G VCPKMT PUS10 HSPA13 NACC2 CPLANE2 AL137009.1 INAFM1 GIMAP2 AL356019.1 NR1H2 HAX1 OR5D16 TIMM44 LRRC42 B4GALT4 KCP NF2 BICD1 DHX36
ECI2 SACK1H DIABLO TPRA1 MIER3 COA7 DTNA POLN PMS2CL NUDCD3 NADK NRXN3 GPR68 ENSG00000257839 CRIP2 WNT7B MRPL45 WDR59 PRDX1 LINC02980 PIBF1 FBXO24 CDCA8 RNU6-316P ANKRD11-AS2
ZDHHC4 MIER1 TMEM267 ENSG00000242736 MAGI3 ALG10B CLK3 TMEM212 SERF2 RNU6-1039P TMEM38B VBP1 CAMTA1 UFSP2 IMPG1 FBXO45 TMBIM6 DUSP16 ZNRD2 FAM131C SEH1L MCCD1 PARP2 SF3A2 ACTN1-DT
CHST11 PIDD1 ENSG00000280453 PGD ZNF426 MBD4 ENSG00000275386 GCDH CTDNEP1 H1-4 ENSG00000283321 USP21 TM4SF19 AP2A2 RNF144B KCNK1 AGBL5 C1orf105 MIR4674 RAB11FIP5 BECN1 B4GALNT1 OSBPL10 F5 AL133304.1
H2AC17 MS4A14 RNY1P11 CYBA SKI LINC01011 GALK2 COL16A1 CLK1 SCAT2 7SK ACP3 ATRAID AL596188.1 SAMD9 ZCCHC24 ATXN10 ANKRD55-AS1 ENSG00000240244 PRKAA1 AC135048.3 TBC1D17 DCP1B EMG1 NOS3
SLC38A4-AS1 CCL27 FRG1HP AC018761.1 AL391645.1 EIF4EBP2 CHMP6 AFG3L1P RBBP7 SNRPN PDLIM2 NEURL1B ENSG00000265008 PRKCSH PLD3 RRP9 WDR83OS GAK SIKE1 DTD1 ENSG00000257433 CACNB1 RHOG ZFX-AS1 PNN
ZNF548 CORO1A CALCA WNT5B SLC1A4 LEO1 LY6K RDX GFOD3P EFCAB5 APEX1 C12orf60 SRRM5 SHC2 ATP2A1 ENSG00000214189 CHIT1 SLC9A1 ENSG00000204055 PAK1IP1 NRBF2 BMS1P4-AGAP5 MFSD1 GMIP CREBL2
AP000640.1 AHNAK2 AC067817.2 MCCC1 EPHA2 NUDCD1 USP3-AS1 ENSG00000253320 SMG1P5 STK10 DIMT1 ACP1 OSTN MARK4 NDUFA13 POFUT4 STK3 PAPOLA LINC01278 PRKACB ZBED8 MAPK3 HIF1A ENSG00000204060 AP3B2
RPL21P92 TASOR PIPOX MIR920 ENSG00000220378 RCAN2 DGCR2 PARD6A TARS1 GSTA2 RNU6-481P NQO2 IFT70A GTF2A1-AS1 PIM2 RHOT2 ARHGAP17 ENSG00000151327 BCO1 RAB39A TIPE1 TRAV26-1 MIR2113HG OR4X7P TMEM158
EEF1E1 GRHL2 KIFC1 HGSNAT VCPIP1 USP12 C16orf46 ZFP1 CHKA NUDT17 WT1 NPLOC4 FRK AC093523.1 ENSG00000228141 DNALI1 ENSG00000259404 MST1 ENSG00000259997 URGCP SYAP1 ZNF488 MYO9B FAABTP UBN1
ENSG00000253720 LARP6 MAVS NEK9 MBNL2 PIN4 VPS45 ENSG00000270954 DDHD1-DT DDX18 ENSG00000223458 MPZ ZNF460 FLCN GABRB3 TMEM44 PRR5 ENSG00000230428 STRIP1 ENSG00000233937 ATP1A1 SPAST KIF23 CREG2 CDCA3
ENSG00000247317 ENSG00000232788 ENSG00000233081 ENSG00000224897 HSPB3 SEPTIN7P1 RP1 POLE ARHGEF28 ENSG00000282278 GH1 FAM86C2P C2CD5 DPY30 SRPX2 MSANTD3 ZNF84 PRR29 UBE2N MUC19 NOC3L PLEKHG2 PLAAT3 SLC5A2 DFFB
ENSG00000281348 ZSCAN9 LUCAT1 ENSG00000260159 FKBP3 WDR46 ENSG00000120709 SLC25A12 BBS4 SMUG1 ZFP41 ENSG00000105793 SNTB2 ENSG00000236519 MCTP1 RAP2C G6PD PANK4 RGMA DAP-DT PHF3 MOSPD3 TIMM9 CPAP TFAP4
NAGLU POMT1 MDM2 MAP4K1 ENSG00000235857 TUFT1 FSIP1 PABIR3 KPNA2 SIK2 SELENOH CEP19 AL021368.1 PHF20 MCCC2 ENSG00000250984 KCTD21-AS1 DOCK10 EIF3L KRABD2 RPIA ANP32AP1 LERFS MRPL40 AL136301.1
